GO term: cell hair
Species: Drosophila melanogaster
Database: Gene Ontology annotations
Description: A long, thin cell projection that contains F-actin and tubulin, with microtubules centrally located and F-actin peripherally located.
Identifier: GO:0070451
Synonyms: non-sensory hair
Parent terms: is a plasma membrane bounded cell projection
Aspect: cellular component
Evidence codes: IDA direct assay

Genes annotated directly (4):
- Mob2 (Mob2): located in, IDA PMID:15975907
- Rho1 (Rho1): located in, IDA PMID:19576201
- trc (tricornered): located in, IDA PMID:15975907
- y (yellow): located in, IDA PMID:21138977
